Organism: Homo sapiens
Source: DSigDB
Evidence: PubChem bioassay activity

Targets (1):
- PPARD (peroxisome proliferator activated receptor delta): Ratio Potency (uM) 57.314 uM

Compound: TRIDECANOIC ACID
